Curated Gene Ontology annotations of one organism
Evidence codes: ISS sequence or structural similarity

C-C chemokine receptor activity (molecular function, GO:0016493)
- CCR5 (C-C chemokine receptor type 5): enables, ISS

C-X-C motif chemokine 12 receptor activity (molecular function, GO:0038147)
- CXCR4 (C-X-C chemokine receptor type 4): enables, ISS

CD40 receptor binding (molecular function, GO:0005174)
- CD40LG (CD40 ligand): enables, ISS

MHC class II protein complex binding (molecular function, GO:0023026)
- CD4 (T-cell surface glycoprotein CD4): enables, ISS

calmodulin binding (molecular function, GO:0005516)
- FAS (Tumor necrosis factor receptor superfamily member 6): enables, ISS

copper ion binding (molecular function, GO:0005507)
- IL1A (Interleukin-1 alpha): enables, ISS
- PRNP (Major prion protein): enables, ISS

heparin binding (molecular function, GO:0008201)
- CXCL8 (Interleukin-8): enables, ISS

integrin binding (molecular function, GO:0005178)
- IL1B (Interleukin-1 beta): enables, ISS

interleukin-8 receptor binding (molecular function, GO:0005153)
- CXCL8: enables, ISS

protein serine/threonine kinase activator activity (molecular function, GO:0043539)
- CD40LG: enables, ISS

ubiquitin protein ligase activity (molecular function, GO:0061630)
- TRAF6 (TNF receptor-associated factor 6): enables, ISS

ubiquitin-protein transferase activity (molecular function, GO:0004842)
- TRAF6: enables, ISS

Golgi apparatus (cellular component, GO:0005794)
- PRNP: located in, ISS

anchoring junction (cellular component, GO:0070161)
- CXCR4: located in, ISS

cell surface (cellular component, GO:0009986)
- CD40LG: located in, ISS

cytoplasm (cellular component, GO:0005737)
- TRAF6: located in, ISS
- IL1A: located in, ISS

cytosol (cellular component, GO:0005829)
- IL1A: located in, ISS

early endosome (cellular component, GO:0005769)
- CXCR4: located in, ISS

external side of plasma membrane (cellular component, GO:0009897)
- CCR5: located in, ISS

extracellular region (cellular component, GO:0005576)
- IL5 (Interleukin-5): located in, ISS
- CD40LG: located in, ISS
- IL1B: located in, ISS
- FCGR3A (Low affinity immunoglobulin gamma Fc region receptor III-A): located in, ISS
- IL12A (Interleukin-12 subunit alpha): located in, ISS
- APOC1A (Apolipoprotein C-I, acidic form): located in, ISS
- APOC1B (Apolipoprotein C-I, basic form): located in, ISS
- IL1A: located in, ISS
- IFNG (Interferon gamma): located in, ISS
- IL10 (Interleukin-10): located in, ISS
- IL6 (Interleukin-6): located in, ISS

late endosome (cellular component, GO:0005770)
- CXCR4: located in, ISS

lipid droplet (cellular component, GO:0005811)
- TRAF6: located in, ISS

lysosome (cellular component, GO:0005764)
- IL1B: located in, ISS
- CXCR4: located in, ISS

membrane raft (cellular component, GO:0045121)
- FAS: located in, ISS
- PRNP: colocalizes with, ISS

nucleus (cellular component, GO:0005634)
- FASLG (Tumor necrosis factor ligand superfamily member 6): located in, ISS
- TRAF6: located in, ISS
- IL1A: located in, ISS

plasma membrane (cellular component, GO:0005886)
- CD40LG: located in, ISS
- FASLG: located in, ISS
- FCGR3A: located in, ISS
- CD4: located in, ISS
- CCR5: located in, ISS
- FAS: located in, ISS
- CXCR4: located in, ISS
- PRNP: located in, ISS

B cell proliferation (biological process, GO:0042100)
- CD40LG: involved in, ISS

CXCL12-activated CXCR4 signaling pathway (biological process, GO:0038160)
- CXCR4: involved in, ISS

Fc-gamma receptor signaling pathway (biological process, GO:0038094)
- FCGR3A: involved in, ISS

T cell differentiation (biological process, GO:0030217)
- CD4: involved in, ISS PMID:1533274

T cell selection (biological process, GO:0045058)
- CD4: involved in, ISS PMID:9551897

T-helper 17 cell lineage commitment (biological process, GO:0072540)
- IL6: involved in, ISS

adenylate cyclase-inhibiting G protein-coupled receptor signaling pathway (biological process, GO:0007193)
- CXCR4: involved in, ISS

antibody-dependent cellular cytotoxicity (biological process, GO:0001788)
- FCGR3A: involved in, ISS

calcium-mediated signaling (biological process, GO:0019722)
- FCGR3A: involved in, ISS

cellular response to cytokine stimulus (biological process, GO:0071345)
- CXCR4: involved in, ISS

cellular response to heat (biological process, GO:0034605)
- IL1A: involved in, ISS

defense response to Gram-positive bacterium (biological process, GO:0050830)
- Myd88 (Myeloid differentiation primary response protein MyD88): involved in, ISS

defense response to virus (biological process, GO:0051607)
- Myd88: involved in, ISS

glucose homeostasis (biological process, GO:0042593)
- IL6: involved in, ISS

hepatocyte proliferation (biological process, GO:0072574)
- IL6: involved in, ISS

induction of positive chemotaxis (biological process, GO:0050930)
- CXCL8: involved in, ISS

inflammatory response (biological process, GO:0006954)
- CD40LG: involved in, ISS

interleukin-10-mediated signaling pathway (biological process, GO:0140105)
- IL10: involved in, ISS

interleukin-6-mediated signaling pathway (biological process, GO:0070102)
- IL6: involved in, ISS

liver regeneration (biological process, GO:0097421)
- IL6: involved in, ISS

natural killer cell activation (biological process, GO:0030101)
- FCGR3A: involved in, ISS

natural killer cell degranulation (biological process, GO:0043320)
- FCGR3A: involved in, ISS

natural killer cell mediated cytotoxicity (biological process, GO:0042267)
- FCGR3A: involved in, ISS

necroptotic signaling pathway (biological process, GO:0097527)
- Q0GHS6 (Tumor necrosis factor): involved in, ISS

negative regulation of B cell proliferation (biological process, GO:0030889)
- IL10: involved in, ISS

negative regulation of cytokine production involved in immune response (biological process, GO:0002719)
- IL10: involved in, ISS

negative regulation of inflammatory response (biological process, GO:0050728)
- IL10: involved in, ISS

negative regulation of interleukin-6 production (biological process, GO:0032715)
- IL10: involved in, ISS

negative regulation of membrane protein ectodomain proteolysis (biological process, GO:0051045)
- IL10: involved in, ISS

negative regulation of transcription by RNA polymerase II (biological process, GO:0000122)
- FASLG: involved in, ISS

neutrophil chemotaxis (biological process, GO:0030593)
- CXCL8: involved in, ISS

phosphatidylinositol 3-kinase/protein kinase B signal transduction (biological process, GO:0043491)
- FCGR3A: involved in, ISS

platelet activation (biological process, GO:0030168)
- CD40LG: involved in, ISS

positive regulation of B cell apoptotic process (biological process, GO:0002904)
- IL10: involved in, ISS

positive regulation of NLRP3 inflammasome complex assembly (biological process, GO:1900227)
- Myd88: involved in, ISS

positive regulation of T cell proliferation (biological process, GO:0042102)
- CD40LG: involved in, ISS
- Q9BDN5 (T-cell-specific surface glycoprotein CD28): involved in, ISS

positive regulation of T-helper 1 cell cytokine production (biological process, GO:2000556)
- IL1B: involved in, ISS

positive regulation of autophagy (biological process, GO:0010508)
- IFNG: involved in, ISS

positive regulation of canonical NF-kappaB signal transduction (biological process, GO:0043123)
- TRAF6: involved in, ISS; involved in, ISS (occurs in fibroblast)

positive regulation of cytokine production (biological process, GO:0001819)
- IL10: involved in, ISS

positive regulation of interleukin-1 beta production (biological process, GO:0032731)
- Myd88: involved in, ISS

positive regulation of interleukin-10 production (biological process, GO:0032733)
- CD40LG: involved in, ISS

positive regulation of interleukin-2 production (biological process, GO:0032743)
- Q9BDN5: involved in, ISS

positive regulation of interleukin-4 production (biological process, GO:0032753)
- CD40LG: involved in, ISS

positive regulation of macroautophagy (biological process, GO:0016239)
- IL4 (Interleukin-4): involved in, ISS

positive regulation of mitotic nuclear division (biological process, GO:0045840)
- Q9BDN5: involved in, ISS

positive regulation of peptidyl-tyrosine phosphorylation (biological process, GO:0050731)
- MnB71 (T-lymphocyte activation antigen CD80): involved in, ISS

positive regulation of receptor signaling pathway via STAT (biological process, GO:1904894)
- IL6: involved in, ISS

positive regulation of transcription by RNA polymerase II (biological process, GO:0045944)
- IL10: involved in, ISS

positive regulation of type II interferon production (biological process, GO:0032729)
- IL1B: involved in, ISS

protein K63-linked ubiquitination (biological process, GO:0070534)
- TRAF6: involved in, ISS

protein branched polyubiquitination (biological process, GO:0141198)
- TRAF6: involved in, ISS

regulation of cell adhesion (biological process, GO:0030155)
- CXCL8: involved in, ISS

regulation of glucagon secretion (biological process, GO:0070092)
- IL6: involved in, ISS

regulation of insulin secretion (biological process, GO:0050796)
- IL6: involved in, ISS

regulation of single stranded viral RNA replication via double stranded DNA intermediate (biological process, GO:0045091)
- CXCL8: involved in, ISS

response to activity (biological process, GO:0014823)
- IL6: involved in, ISS

response to copper ion (biological process, GO:0046688)
- IL1A: involved in, ISS

response to glucocorticoid (biological process, GO:0051384)
- IL10: involved in, ISS

response to molecule of bacterial origin (biological process, GO:0002237)
- IL10: involved in, ISS

toll-like receptor 8 signaling pathway (biological process, GO:0034158)
- Myd88: involved in, ISS

vascular endothelial growth factor production (biological process, GO:0010573)
- IL1B: involved in, ISS
- IL6: involved in, ISS

Organism: Cercocebus atys
